Tactile hypersensitivity
Homo sapiens, Human Phenotype Ontology gene annotations

A decreased tolerance to physical touch.

Identifier: HP:5200061
Parent terms: is a Sensory hypersensitivity

Genes with this phenotype in their diseases (6):
- DLL4 (delta like canonical Notch ligand 4): Aplasia cutis congenita (ORPHA:1114, occasional)
- BMS1 (BMS1 ribosome biogenesis factor): Aplasia cutis congenita (ORPHA:1114, occasional)
- CDKL5 (cyclin dependent kinase like 5): CDKL5-deficiency disorder (ORPHA:505652, frequent)
- PLEC (plectin): Aplasia cutis congenita (ORPHA:1114, occasional)
- ITGB4 (integrin subunit beta 4): Aplasia cutis congenita (ORPHA:1114, occasional)
- UBA2 (ubiquitin like modifier activating enzyme 2): Aplasia cutis congenita (ORPHA:1114, occasional)
